Organism: Homo sapiens
Source: miEAA, GO Annotations indirect mature

microRNAs (4):
hsa-miR-192-5p, hsa-miR-155-5p, hsa-miR-25-3p, hsa-miR-215-5p

microRNA set: Holliday junction resolvase complex (GO:0048476)
